Organism: Bos taurus
Source: Gene Ontology annotations
Aspect: cellular component
Evidence codes: IEA electronic annotation

Genes annotated directly: part of, IEA (4):
COQ3, COQ5, COQ7, COQ9

GO term: ubiquinone biosynthesis complex
A protein complex composed of enzymes and accessory factors of the ubiquinone (CoQ) biosynthesis pathway. In E. coli, the complex is composed of seven proteins: UbiE, F, G, H, I, J and K. In eukaryotes, the complex is located on the matrix face of the inner mitochondrial membrane and includes COQ3, COQ4, COQ5, COQ6, COQ7, COQ9.
Identifier: GO:0110142
Synonyms: complex Q; CoQ Biosynthetic Complex; CoQ metabolon; CoQ-synthome; Ubi complex
Parent terms: is a catalytic complex
